Organism: Mus musculus
Source: miEAA, miRWalk GO mature

microRNAs (11):
- mmu-miR-17-5p
- mmu-miR-18a-5p
- mmu-miR-19b-3p
- mmu-miR-205-5p
- mmu-miR-20a-5p
- mmu-miR-214-3p
- mmu-miR-216a-5p
- mmu-miR-217-5p
- mmu-miR-21a-5p
- mmu-miR-486a-5p
- mmu-miR-7b-5p

microRNA set: GO0060074 synapse maturation
